Organism: Mus musculus
Source: miEAA, GO Annotations indirect mature

microRNAs (8):
mmu-miR-129-5p, mmu-miR-465b-5p, mmu-miR-5116, mmu-miR-342-3p, mmu-miR-760-5p, mmu-miR-340-5p, mmu-miR-465a-5p, mmu-miR-465c-5p

microRNA set: regulation of response to tumor cell (GO:0002834)
